Organism: Homo sapiens
Source: Rat Genome Database disease ontology annotations
Evidence codes: EXP inferred from experiment; IAGP association of genotype and phenotype

Genes annotated directly (1):
- ALDH5A1 (aldehyde dehydrogenase 5 family member A1): EXP from CTD PMID:20018576; IAGP from ClinVar; IAGP from OMIM; 32 more

Disease: succinic semialdehyde dehydrogenase deficiency
A gamma-amino butyric acid metabolism disorder that is characterized by a deficiency of succinic semialdehyde dehydrogenase resulting in elevated levels of gamma-hydroxybutyric acid.
Identifier: DOID:0060175
Synonyms: 4-hydroxybutyric aciduria; 4-hydroxybutyricaciduria; GABA metabolic defect; gamma-hydroxybutyric acidemia; gamma-hydroxybutyric aciduria; SSADH
Parent terms: is a gamma-amino butyric acid metabolism disorder; is a Developmental Disabilities; is a amino acid metabolic disorder
